# WAY-631045

Organism: Homo sapiens
Source: Probes & Drugs

Targets (6):
- GAA (alpha glucosidase): biochemical pActivity 4.4
- ALDH1A1 (aldehyde dehydrogenase 1 family member A1): biochemical pActivity 4.65
- L3MBTL1 (L3MBTL histone methyl-lysine binding protein 1): biochemical pActivity 4.4
- AMPC: biochemical pActivity 5.4
- HTR2C (5-hydroxytryptamine receptor 2C): cellular pActivity 5.73
- HTR2A (5-hydroxytryptamine receptor 2A): cellular pActivity 6.08
